Organism: Homo sapiens
Source: KEA3, PhosphoSitePlus 2021 library
Content: substrates from PhosphoSitePlus

Substrates (1):
- H3C1 (H3 clustered histone 1)

Kinase: HASPIN (histone H3 associated protein kinase)
